GO term: cellular response to cell-matrix adhesion
Species: Sus scrofa
Database: Gene Ontology annotations
Description: Any process that results in a change in state or activity of a cell (in terms of movement, secretion, enzyme production, gene expression, etc.) as a result of cell-matrix adhesion.
Identifier: GO:0071460
Parent terms: is a cellular response to stimulus
Aspect: biological process
Evidence codes: IEA electronic annotation

Genes annotated directly (1):
- CDKN1A (cyclin dependent kinase inhibitor 1A): involved in, IEA
